Dalbergia nigrescens: curated Gene Ontology annotations
Source: UniProt-GOA
Evidence codes: EXP inferred from experiment

beta-apiosyl-beta-glucosidase activity (molecular function, GO:0033956)
- A3RF67 (Isoflavonoid 7-O-beta-apiosyl-glucoside beta-glycosidase): enables, EXP PMID:16098548
